Organism: Saccharomyces cerevisiae S288C
Source: Saccharomyces Genome Database phenotype annotations

Genes whose perturbation gives this phenotype (2):
- PEX19 (Pex19p): null, classical genetics, YPBM, inability to grow on myristic acid-containing YPBM plates PMID:42054201
- PEX3 (Pex3p): null, classical genetics, YPBM, inability to grow on myristic acid-containing YPBM plates PMID:42054201

Phenotype: utilization of carbon source: absent (tetradecanoic acid)
Parent terms: is a utilization of carbon source: absent
